# Coralyne chloride

Organism: Homo sapiens
Source: DSigDB
Evidence: PubChem bioassay activity

Targets (2):
- TDP1 (tyrosyl-DNA phosphodiesterase 1): Potency 0.5174 uM; Potency 1.2995 uM
- CYP3A4 (cytochrome P450 family 3 subfamily A member 4): Potency 15.8489 uM
